Disease: amelogenesis imperfecta hypomaturation type 2A2
Species: Xenopus laevis
Database: Alliance of Genome Resources disease annotations
Description: An amelogenesis imperfecta that has material basis in homozygous mutation in the matrix metalloproteinase-20 gene (MMP20).
Identifier: DOID:0110060
Synonyms: AI2A2; amelogenesis imperfecta hypomaturation type IIA2; amelogenesis imperfecta, pigmented hypomaturation type, 2; amelogenesis imperfecta type IIA2
Parent terms: is a autosomal recessive disease; is a Amelogenesis Imperfecta Hypomaturation Type
Evidence codes: IEA electronic annotation

Associated genes (1):
- mmp20.L (matrix metallopeptidase 20 L homeolog): implicated via orthology, IEA based on MMP20 (Hsa)
